Compound: PSEUDOURIDINE
Organism: Homo sapiens
Source: DSigDB
Evidence: text mining of abstracts

Genes named with it (2):
- DKC1 (dyskerin pseudouridine synthase 1): PMID 23012266, 24115260, 22923768, 22085967, 20575532, 23246433
- TCOF1 (treacle ribosome biogenesis factor 1): PMID 22461068, 24115260, 20587522, 20925138, 19917719
